# hypermethioninemia due to adenosine kinase deficiency

Organism: Caenorhabditis elegans
Source: Alliance of Genome Resources disease annotations
Evidence codes: IEA electronic annotation

A hypermethioninemia characterized by autosomal recessive inheritance of developmental delay, early-onset seizures, mild dysmorphic features, and characteristic biochemical anomalies, including persistent hypermethioninemia that has material basis in homozygous mutation in the ADK gene on chromosome 10q22.

Associated genes (1):
- adk-1 (Adenosine kinase): implicated via orthology, IEA based on ADK (Hsa)

Identifier: DOID:0111038
Synonyms: ADENOSINE KINASE DEFICIENCY; ADK hypermethioninemia; ADK-related condition; autosomal recessive mental retardation 8; hypermethioninemia encephalopathy due to adenosine kinase deficiency; hypermethioninemia encephalopathy due to ADK deficiency
Parent terms: is a hypermethioninemia; is a intellectual disability; is a visual epilepsy; is a Developmental Disabilities
